positive regulation of aspartate secretion (GO:1904450)
Mus musculus, miEAA, GO Annotations indirect mature

microRNAs (16):
mmu-miR-136-5p, mmu-miR-15a-5p, mmu-miR-297a-5p, mmu-miR-297b-5p, mmu-miR-297c-5p, mmu-miR-30e-5p, mmu-miR-324-3p, mmu-miR-329-3p, mmu-miR-362-3p, mmu-miR-466f-3p, mmu-miR-466i-3p, mmu-miR-466m-3p, mmu-miR-466o-3p, mmu-miR-568, mmu-miR-664-3p, mmu-miR-703
